# NONHSAG055370

Organism: Homo sapiens
Source: miEAA, NPInter mature

microRNAs (33):
hsa-miR-375-3p, hsa-miR-151a-3p, hsa-miR-423-5p, hsa-miR-215-5p, hsa-miR-184, hsa-miR-328-3p, hsa-miR-28-3p, hsa-miR-15b-5p, hsa-miR-6893-3p, hsa-miR-5590-3p, hsa-miR-326, hsa-miR-27b-3p, hsa-miR-342-3p, hsa-miR-370-3p, hsa-miR-296-3p, hsa-miR-708-3p, hsa-miR-192-3p, hsa-miR-424-5p, hsa-miR-151b, hsa-miR-615-3p, hsa-miR-670-5p, hsa-miR-331-3p, hsa-miR-431-5p, hsa-miR-497-3p, hsa-miR-665,
hsa-miR-330-3p, hsa-miR-16-1-3p, hsa-miR-3139, hsa-miR-142-3p, hsa-miR-503-3p, hsa-miR-195-3p, hsa-miR-204-3p, hsa-miR-211-3p
